# Clear cell renal cell carcinoma

Organism: Homo sapiens
Source: Human Phenotype Ontology gene annotations

A subtype of renal cell carcinoma thought to originate from mature renal tubular cells in the proximal tubule of the nehpron.

Genes with this phenotype in their diseases (2):
- PRDM10 (PR/SET domain 10): Birt-Hogg-Dube syndrome 2 (OMIM:620459, 3/7)
- NOD2 (nucleotide binding oligomerization domain containing 2): Blau syndrome (ORPHA:90340, occasional)

Identifier: HP:0006770
Synonyms: Nonpapillary renal cell carcinoma
Parent terms: is a Renal cell carcinoma
